Organism: Xenopus tropicalis
Source: Alliance of Genome Resources disease annotations
Evidence codes: IEA electronic annotation

Associated genes (1):
- mybpc1 (myosin binding protein C1): implicated via orthology, IEA based on MYBPC1 (Hsa), Mybpc1 (Mmu)

Disease: congenital myopathy 16
A congenital myopathy that is characterized by onset of hypotonia and tremor in infancy and that has material basis in heterozygous mutation in the MYBPC1 gene on chromosome 12q23. Patients have mildly delayed walking, unsteady gait, proximal muscle weakness, and a high-frequency tremor of the limbs.
Identifier: DOID:0081348
Synonyms: CMYO16; CMYP16; Congenital Myopathy with Tremor; myogenic tremor; MYOTREM
Parent terms: is a autosomal dominant disease; is a congenital myopathy; is a Tremor
